# trandolapril pharmacodynamics pathway

Organism: Homo sapiens
Source: Rat Genome Database Pathway Ontology annotations
Evidence codes: EXP inferred from experiment

The pathway of trandolapril-target interaction and of the biochemical or physiological responses to drug. The drug is an ACE inhibitor used for the treatment of hypertension and also for other cardiovascular and kidney diseases. Genetic variations can cause differences in the response of the organism to the drug.

Genes annotated directly: EXP from SMPDB (4):
- AGTR1 (angiotensin II receptor type 1)
- AGT (angiotensinogen)
- ACE (angiotensin I converting enzyme)
- REN (renin)

Identifier: PW:0001727
Parent terms: is a ACE inhibitor pharmacodynamics pathway; is a trandolapril drug pathway
